release of sequestered calcium ion into cytosol
Macaca mulatta, Gene Ontology annotations

The process in which calcium ions sequestered in the endoplasmic reticulum, Golgi apparatus or mitochondria are released into the cytosolic compartment.

Identifier: GO:0051209
Synonyms: cytosolic release of sequestered calcium ion (Ca2+); cytosolic release of stored calcium ion (Ca2+); release of stored calcium ion (Ca2+) into cytosol
Parent terms: is a calcium ion transmembrane import into cytosol
Child terms with annotated genes: calcium export from the mitochondrion (4); release of sequestered calcium ion into cytosol by endoplasmic reticulum (10)
Aspect: biological process
Evidence codes: IBA biological aspect of ancestor; IEA electronic annotation; ISS sequence or structural similarity

Genes annotated directly (2):
- F2R (coagulation factor II thrombin receptor): involved in, ISS
- PLCG2 (phospholipase C gamma 2): involved in, IBA; IEA; ISS

Genes annotated directly: involved in, IEA (16):
CCL19, CHERP, RYR1, CCR7, CCL21, GP1BB, RYR2, ERO1A, GP9, PTPRC, GP5, LCK, CACNA1S, DDIT3, TPCN2, ITPR3

Genes annotated directly: involved in, IEA; IBA (4):
HTR2A, ITPR1, ITPR2, PKD2

Genes annotated directly: involved in, IBA; IEA (4):
PLCG1 TRPM2 HTR2C HTR2B

Genes annotated directly: involved in, IBA (10):
- IBTK (inhibitor of Bruton tyrosine kinase)
- PLCB1 (phospholipase C beta 1)
- PLCB2 (phospholipase C beta 2)
- PLCB3 (phospholipase C beta 3)
- PLCB4 (phospholipase C beta 4)
- PLCE1 (phospholipase C epsilon 1)
- PLCH1 (phospholipase C eta 1)
- PLCH2 (phospholipase C eta 2)
- PLCL1 (phospholipase C like 1 (inactive))
- PLCL2 (phospholipase C like 2)

Further genes annotated to more specific terms (11):
- TMEM38B (transmembrane protein 38B)
- RYR3 (ryanodine receptor 3)
- SLC8B1 (solute carrier family 8 member B1)
- F6ZX97
- TMEM65 (transmembrane protein 65)
- CCL3 (chemokine (C-C motif) ligand 3)
- NOL3 (nucleolar protein 3)
- GHITM (growth hormone inducible transmembrane protein)
- LETM1 (leucine zipper and EF-hand containing transmembrane protein 1)
- TMEM38A (transmembrane protein 38A)
- CCR5 (C-C motif chemokine receptor 5)
